# Angiotensin-Aldosterone System Activation Scheme

Organism: Homo sapiens
Source: Enrichr library Elsevier Pathway Collection
Set type: genes taking part in a curated pathway
Resource: http://www.transgene.ru/disease-pathways/

Genes (23):
CYP21A2, CYP11A1, SCNN1G, REN, FOS, AQP2, SCNN1B, CYP11B1, ATP1A1, CREB1, GNAS, HSD3B2, POMC, CYP11B2, SCNN1A, NR3C2, CRHR1, AGT, STAR, CRH, MC2R, AGTR1, CYP17A1
